# stem cell factor receptor binding

Organism: Macaca mulatta
Source: Gene Ontology annotations
Aspect: molecular function
Evidence codes: IEA electronic annotation

Binding to a stem cell factor receptor (SCFR), a type III transmembrane kinase receptor.

Genes annotated directly: enables, IEA (4):
SPRED1, KITLG, SPRED2, SH2B3

Identifier: GO:0005173
Synonyms: SCFR binding
Parent terms: is a cytokine receptor binding
